microRNA set: DUSP6
Species: Homo sapiens
Database: miEAA, NPInter mature

microRNAs (13):
- hsa-miR-548u
- hsa-miR-548c-3p
- hsa-miR-583
- hsa-miR-3171
- hsa-miR-383-5p
- hsa-miR-4311
- hsa-miR-361-3p
- hsa-miR-617
- hsa-miR-633
- hsa-miR-624-3p
- hsa-miR-1276
- hsa-miR-651-5p
- hsa-miR-2115-3p
